MDN1
Saccharomyces cerevisiae, YeastEnrichr library PPI Hubs BioGRID 2018

Set type: interaction partners of the named gene

Genes (75):
- COY1 (CCAAT displacement transcription factor COY1)
- GLE2 (RNA export factor GLE2)
- RLP7 (Rlp7p)
- RVB1 (RuvB family ATP-dependent DNA helicase pontin)
- YAP1801 (Yap1801p)
- MRT4 (ribosome assembly factor MRT4)
- ACS2 (acetate--CoA ligase ACS2)
- TUB2 (beta-tubulin)
- NOP15 (rRNA-binding ribosome biosynthesis protein NOP15)
- NFI1 (SUMO ligase NFI1)
- RRB1 (ribosome biosynthesis protein RRB1)
- RSA4 (Rsa4p)
- SAM1 (methionine adenosyltransferase SAM1)
- RPL16A (60S ribosomal protein uL13 RPL16A)
- RPL3 (60S ribosomal protein uL3 RPL3)
- BUD20 (Bud20p)
- TUB3 (alpha-tubulin TUB3)
- ULP1 (SUMO protease ULP1)
- IPI3 (chromatin-binding/pre-rRNA-processing protein IPI3)
- DED81 (asparagine--tRNA ligase DED81)
- SBP1 (Sbp1p)
- DHH1 (DExD/H-box ATP-dependent RNA helicase DHH1)
- TRM112 (RNA methylation protein TRM112)
- HSP42 (heat shock protein HSP42)
- ERG26 (sterol-4-alpha-carboxylate 3-dehydrogenase (decarboxylating))
- IPI1 (Ipi1p)
- NOP4 (mRNA-binding ribosome biosynthesis protein NOP4)
- URA2 (bifunctional carbamoylphosphate synthetase/aspartate transcarbamylase)
- TBS1 (Tbs1p)
- PUF3 (mRNA-binding protein PUF3)
- YTM1 (Ytm1p)
- SDA1 (Sda1p)
- LAS1 (rRNA-processing protein LAS1)
- RRP17 (rRNA-processing protein RRP17)
- END3 (End3p)
- NOC4 (ribosome biosynthesis protein NOC4)
- NOC2 (mRNA-binding ribosome synthesis protein NOC2)
- NOG1 (putative GTPase NOG1)
- NAB2 (mRNA-binding protein NAB2)
- IMH1 (Imh1p)
- MAE1 (malate dehydrogenase (oxaloacetate-decarboxylating))
- GIS2 (mRNA-binding translational activator GIS2)
- NUP116 (FG-nucleoporin NUP116)
- USA1 (Usa1p)
- MMS22 (Mms22p)
- NUG1 (RNA-binding GTPase NUG1)
- RVB2 (RuvB family ATP-dependent DNA helicase reptin)
- RIX1 (Rix1p)
- CDC28 (cyclin-dependent serine/threonine-protein kinase CDC28)
- HHF1 (histone H4)
- NOP7 (mRNA-binding ribosome synthesis protein NOP7)
- HSP104 (chaperone ATPase HSP104)
- ESS1 (peptidylprolyl isomerase ESS1)
- PUF2 (Puf2p)
- PSA1 (mannose-1-phosphate guanylyltransferase)
- HDA2 (Hda2p)
- HRT1 (SCF ubiquitin ligase complex subunit HRT1)
- BDF1 (chromatin-binding protein BDF1)
- TYE7 (Tye7p)
- SAN1 (ubiquitin-protein ligase SAN1)
- ARX1 (putative hydrolase)
- VAM6 (Vam6p)
- UBP10 (ubiquitin-specific protease UBP10)
- ISW1 (chromatin-remodeling ATPase ISW1)
- NOG2 (putative GTPase NOG2)
- INO4 (Ino4p)
- ESP1 (separase)
- CIC1 (Cic1p)
- NMD5 (Nmd5p)
- NDL1 (Ndl1p)
- RPC82 (DNA-directed RNA polymerase III subunit C82)
- UBP6 (ubiquitin-specific protease UBP6)
- SLA1 (cytoskeletal protein-binding protein SLA1)
- YHB1 (flavohemoglobin)
- RPT3 (proteasome regulatory particle base subunit RPT3)
